collagen type XX trimer
Macaca mulatta, Gene Ontology annotations

A collagen homotrimer of alpha1(XX) chains.

Identifier: GO:1990319
Parent terms: is a FACIT collagen trimer
Aspect: cellular component
Evidence codes: IEA electronic annotation

Genes annotated directly (1):
- COL20A1 (collagen type XX alpha 1 chain): part of, IEA
